Organism: Homo sapiens
Source: miEAA, GO Annotations indirect mature

microRNAs (24):
- hsa-let-7d-5p
- hsa-miR-1207-5p
- hsa-miR-128-3p
- hsa-miR-1295b-3p
- hsa-miR-1910-3p
- hsa-miR-223-3p
- hsa-miR-2682-5p
- hsa-miR-26b-5p
- hsa-miR-30b-5p
- hsa-miR-34b-5p
- hsa-miR-3918
- hsa-miR-449c-5p
- hsa-miR-4668-5p
- hsa-miR-4681
- hsa-miR-4763-3p
- hsa-miR-5582-3p
- hsa-miR-561-3p
- hsa-miR-6132
- hsa-miR-6511a-5p
- hsa-miR-6808-5p
- hsa-miR-6836-5p
- hsa-miR-6893-5p
- hsa-miR-6895-5p
- hsa-miR-940

microRNA set: sensory system development (GO:0048880)
